# chondrodysplasia punctata

Organism: Homo sapiens
Source: Rat Genome Database disease ontology annotations
Evidence codes: EXP inferred from experiment; IAGP association of genotype and phenotype

A syndrome that is characterized by abnormal calcification of the epiphyses, causing stippling in radiography.

Genes annotated directly (2):
- EBP (EBP cholestenol delta-isomerase): EXP from CTD PMID:18176751; IAGP PMID:10391218
- ARSL (arylsulfatase L): susceptibility, IAGP PMID:9409863

Further genes annotated to more specific terms (7):
FAR1, GNPAT, NSDHL, PEX7, HDAC6, AGPS, PEX5

Identifier: DOID:2581
Synonyms: chondrodysplasia calcificans congenita; chondrodysplasia punctata congenita; chondrodysplasia punctata syndrome; chondrodystrophia calcificans congenita; dysplasia epiphysialis punctata; stippled epiphyses
Parent terms: is a monogenic disease; is a syndrome; is a osteochondrodysplasia
Child terms with annotated genes: X-linked chondrodysplasia punctata 1 (3); X-linked chondrodysplasia punctata 2 (2); rhizomelic chondrodysplasia punctata (5)
